DU145
Homo sapiens, Harmonizome dataset BioGPS Cell Line Gene Expression Profiles

A immortal human prostate gland-derived cell line cell that has the characteristics: Human cell line derived from brain metastasis of prostate carcinoma. TKG0604(Deposited from Tohoku Univ.). (Cell Line Ontology, CLO_0051536)

Set type: cell line
Association: gene-cell line associations by differential expression of gene across cell lines
Measurement: gene expression by microarray

High expression (573):
RPS4Y1, NECTIN1, PLCB3, TBX4, SLC25A21, PLAAT1, ABHD8, TUBBP5, MGAT2, TEX15, MICAL3, ZNF391, ZDHHC18, BMP8A, LMO3, MYO19, NKX2-1, ZSCAN9, TPGS2, ARF6, SNX6, DEDD, PSMA6, RPS29, PRORP,
METTL4, TMX1, PSMB6, GOLM1, SLC25A37, MYO1C, GADD45B, SPAG5, JTB, AHSP, PSMD11, UTP20, POLE2, PSMC1, AKAP3, NAA40, ASMTL-AS1, ILF2, TAAR5, CRKL, LRRC20, TTTY15, DDX43, ZNF335, PRSS53,
MTMR12, FLT4, TSSK2, IVD, COX16, ZNF839, NKX2-8, HYAL3, DPP6, LOC283683, DNASE1, RWDD2B, ABCC10, SPMAP2, KIAA0586, PLIN1, SLC75A1, CEP250, LMNB2, RALGAPA1, CUTC, IRAK3, VCPKMT, ANP32E, SLURP1,
GRAMD1B, MARK3, TTC27, AANAT, CDH20, SCFD1, VCP, EFHD2, ZBTB32, NEDD4, CDK3, FANCG, NPFF, PSMD4, ACTR5, IPO9, BEST2, FANCC, LHX6, FHOD3, HOXA3, EMID1, WFDC8, FAM50B, CHIA,
GEMIN7, PTPRE, USP9Y, ARHGEF26, H2AC14, H2AC13, BCHE, SRP54, TARS1, DNAAF2, RPL36AL, EAPP, PRPF4, TRAF2, SUMO3, CEP55, DGCR8, PPP4R1, SET, USP25, RUSC1, SETX, PALS1, MAP4K5, RHBG,
FGD6, TACC3, HMOX2, NTSR2, VDAC2, NUDT2, UBE2G2, KRAS, FLII, ABCE1, RBM8A, LPP, DMAC2L, NUP155, RPS6KA4, TXNRD2, CINP, TICAM1, SCGB1A1, CAPN2, COCH, ZNF24, MEAK7, FBP2, RTEL1,
NPL, ZNF239, FMNL1, CHRNA5, TREML2, KLHDC2, ZG16, PPCDC, CTDNEP1, ORMDL2, AFG2B, RAMP3, MFF, SNX27, CABYR, ARHGAP5, DSG2, ENSA, STOML2, LOC100272216, FBXO9, SAMD4A, CACNA1H, AP4S1, MPPE1,
LPCAT4, PPP2CA, DLGAP5, LSM1, RUSC2, BRD9, AMHR2, CCT3, ESYT1, VAPA, NOL6, KCNG2, ROR1, CERS2, ABHD17A, EIF5, THOC1, BAZ1A, CLCF1, CDCA4, ELAC2, UPP1, PMS2P5, USP14, CKS1B,
FER1L4, ALOXE3, CTNNAL1, INTS3, BCAS4, TNFRSF10D, SURF2, ANKRD36B, ZNF248, PRODH, DHODH, CUZD1, MAP3K14, CDH3, INO80D, RPRD1A, PWP2, WDR18, OSGEP, GHSR, DRICH1, PDE9A, DSCR4, RUFY2, LRRC59,
TTLL5, EXD3, TUFT1, MRPL9, PSMD5, OGFOD1, ALDH1B1, RASL10A, DYNC1H1, TMEM14B, IARS2, CREB3, UBE3B, SMC6, FKTN, PLEKHS1, HERC4, TRIP13, PSME3, ACADVL, HEMK2, RNASEH1, ICAM5, GPR68, CHD1L,
BNIP3, TKFC, COMMD4, TULP1, GSTT1, ZBTB35, SF3B3, TJP2, HTR1A, CCNO, DOT1L, DDHD2, PRUNE1, SBNO2, EIF6, ERAL1, RNF115, SLC10A1, LIAS, FRYL, CEP164, SERPINA4, WDCP, RBM42, TXNRD1,
CHRNB1, MTCL1, DTX2, GUF1, ATP10A, INPP5J, KYAT1, CST6, GPR27, ADGRG2, BOLA1, DNAJC17, SCEL, SLC25A23, APOBEC3F, OSGEPL1, SAV1, MARCHF2, DROSHA, AREL1, CDKN2A, RGP1, ARPC5L, CDK9, GCKR,
RBBP9, TMEM267, TMC5, PCNT, UNC119, MAPK7, STX2, COA1, MAP2K1, MRPL4, PFN1, IGFLR1, FAM30A, MATN4, ADRA2B, NEIL3, IL27RA, GRIN2D, ITGAE, C12orf43, LRRC32, IRGC, DPF3, ARHGDIG, TRAPPC10,
HMGN4, DIAPH3, PMS2P1, COX6A2, PYGL, C19orf53, CCDC25, ANP32B, ZC3HAV1, LMO1, NUBPL, BLOC1S1, GAST, PCM1, TJP1, CRYBB1, PHYHIP, MRPS11, MLH3, PTPN3, CPLANE2, SH2D3A, TFCP2L1, PAPOLG, PPP2R3C,
HNF1A, ABCB8, ELOVL2, CASP2, ADAM8, ZFY, DSC2, FOXE1, KIAA0753, TRIP10, CGA, CYP4F2, KPNA5, DOK3, RTRAF, GREB1L, H4C4, PPM1G, BUB1B, SS18, CNTNAP1, OR10C1, RACK1, TBCB, JADE1,
ACADS, TUBG1, MTG1, ATP6V1E1, GRPEL1, BANF1, AGPAT2, FHOD1, MPDU1, NFKBIE, MS4A6A, TOP6BL, TBXT, CACNA1B, SMYD5, TRAIP, KIF5A, OR12D3, PGLYRP1, PLVAP, GCLC, LPCAT1, PHKG2, UAP1, UFC1,
ASPM, RNF34, KLHL1, SLC25A3, PAF1, RBBP8, C19orf73, MYBL1, NOP10, CPM, NIPBL, DST, GON4L, MYO5C, RMI1, SFN, PMF1, C11ORF48, PRB1, DUSP12, RNF185, ZNF185, RPS14, SOS2, ARHGAP19,
PPFIA4, OXCT2, EVPL, ACRV1, PPARD, SCYL3, PGLYRP4, YBX2, DPY19L2P2, FKBP5, TMEM204, STAG3L1, MTMR11, KRT7, ECHDC3, ACOX2, PRSS16, MPP2, SPG7, PPP2R5D, CASC3, TDP1, BMAL2, LAMB3, NDC80,
BLTP2, LETM1, NSD2, GSR, SQOR, ZBTB5, BRCA2, NUDT6, KIF25, OR3A3, STRN3, RBM14, SLC4A4, NUSAP1, NEMF, PNN, EDIL3, CAV3, FNBP1, WDHD1, SPAG1, CIB1, RIOX1, LILRA6, HDGF,
CDHR2, N4BP1, ADAR, ITSN1, DDX41, LEPROTL1, NCSTN, SLC39A6, ZNF324B, TUBGCP5, NUP58, RORC, HCG4, DCAF15, CELA3A, MRNIP, STARD5, MYBBP1A, APRT, DCLRE1A, FRMPD1, PXN, TIMM10, NAALADL1, KLHDC8A,
TBC1D12, CDCA3, TAF1D, CEP170B, GPD1, G0S2, CHRNA2, WRAP53, MYL6, P2RY2, RBM25, LINC03124, PCDHB11, FCMR, MST1R, ITGB2, KBTBD11, ADRB2, PSCA, COBL, F10, OTUD3, REL, BPHL, ZNF271P,
ADAT1, SLC2A8, RANBP17, VPS13A, HOXB5, LHB, SHC1, JRK, DCAF8, SIVA1, SLC6A7, RHOF, TRAF3, TMEM183A, HNRNPUL1, PRDM12, LSAMP, SOX18, USP18, CDKN3, UPK1A, ZNF318, CFLAR, TP53I11, PLAU,
ADD2, PRPF3, MED15, FAM193A, PSMA3, SDC4, ATP5MC1, PRM1, DENND3, GLS, DDX56, BCL2L10, BAIAP3, PIWIL2, KCNH4, EFNA4, SPP2, PIGO, KCNK7, SEMA4A, BRF2, SERPINA6, ZNF544

Low expression (548):
DAO, KEAP1, SLC17A5, UPF3A, INPPL1, MSL3, MN1, PHF3, TINF2, CD5L, HOXD10, ATG4A, PHF8, FRG1, TMEM184C, JAK2, SEC22B, ERC1, TRAPPC3, RAB3D, NAPA, PEX16, PADI3, FSTL4, FST,
ABCG1, GID4, CTSS, SP1, SLC1A3, ARFIP1, MRPL23, MPC1, TTC23, CLCN3, C6, TGFBR3, NEUROD2, LRRC23, CARD8, CD33, STK16, DUSP8, EPOR, ACOX1, RPS3A, TOLLIP, HSPB7, RAD52, MAVS,
IGBP1, CHM, SLC22A1, CTPS2, PRAF2, DNAJC3, ZNF428, TTLL7, ARID5B, DDI2, GLI1, AMBRA1, EIF3F, FAM186A, DYNLRB1, GPM6A, BAZ2B, MAGT1, NFATC1, ANPEP, ASPHD1, GDF11, PSG6, ETV2, ZFR2,
NDUFB11, ERMAP, SNN, ATP1A1, INPP4B, CARD9, ACTR8, TUBB1, PAX8, S100A5, MR1, MNT, SCG5, DNAI4, SLC25A14, TTC19, MRPS18C, BRSK2, BRCC3, ROBO1, CFAP46, ZXDB, ARHGEF3, TANK, ADGRA2,
FOXJ3, KCNE4, ISOC2, PDE3A, FOXL2, PPFIBP1, SLITRK5, REN, LRRC47, UBB, DZANK1, ABCD2, DGAT1, LRRC17, STXBP5L, TCL1A, CERT1, BSDC1, SNTB1, EEF1A1, DXO, PER2, RPGRIP1L, PCOLCE, IL7R,
CPED1, ING4, CLEC4E, APIP, ACSS3, OR2F2, MAB21L4, BLTP3B, PLXNB1, MYBPC2, USP27X, CRBN, SLC2A4, MYCT1, PAGE1, SH3TC2, ARL8B, GATB, ST6GALNAC5, NPHS1, CDKN2AIP, PKNOX2, CREBL2, REV1, FAP,
UBFD1, JAG1, GABARAPL1, HGFAC, DENND2A, GORASP2, LBP, P2RX6, TGFB3, HSD17B6, CEP97, CRY1, DYNC1I2, KPTN, PRG3, SLC44A4, LAMA1, PIK3R2, ZIC4, GNLY, MAGI2, DOK1, IRF2BP1, ACTA2, PDE1C,
HLA-DRB6, TMX4, C11orf21, FOXL1, ATG13, ETFDH, TLR2, OSBPL2, MYH3, FAM32A, MPPED1, TSPAN31, KRT33A, EGLN3, INF2, ELAVL2, CD1B, RALA, CAPN6, BACH2, NDUFB7, TBC1D16, SMAD5, TAS2R3, FBXL7,
PNPLA3, IDH3G, CCDC47, PCDHB8, HDAC5, SST, NHEJ1, SEC24D, PGAP6, ARHGEF6, WT1-AS, CCDC28B, GSK3B, GRIA4, LAMP2, UBL3, ENPP2, C1QA, TLR3, HPSE2, ACAA1, PAQR5, TRAFD1, KIAA0040, TSPAN14,
EPS15, CPN1, PCDH17, SLC41A3, SEMA5A, MTM1, AASS, KRTAP9-9, RAPGEF2, DYNC2I1, EPS15L1, UBE2I, SLC4A3, PLXNA2, CYP11B1, SACM1L, SOX11, BBIP1, LDB2, ALB, JAKMIP2, TAS2R4, TMEM43, CD48, FGF7,
CCDC70, NEB, MARCKS, LNPEP, GUCY2F, OR1G1, MMRN2, IFNA16, TSC22D4, SRPX2, MAGEA10, KCNC2, CD248, COPS3, RAB5C, ADGRF1, CCL11, LRCH1, TSLIG2, PRSS50, ADAMTS6, PTGFR, SCP2, FBXW11, PTPRR,
DACH1, TTN, DISC1, CORO7, SCUBE2, VSNL1, AP5S1, KLF15, ZNF134, ADGRL3, CDC42, CORO2A, DECR2, PDE5A, PDGFD, AMDHD2, PTPRB, DNAJB2, LOC100505650, CTDSP2, SSR4, CD1E, NOX4, KBTBD4, PPARGC1A,
C6orf15, PDAP1, COPB1, HS2ST1, OSR2, DNAJC16, CCL8, EIF3M, STMN4, KCNC4, TOM1, HPF1, UBL4A, AGTR1, GDF3, AZI2, DCHS1, SMARCA4, CRYL1, PHF21A, FYN, TRPC4AP, TTLL1, TLR5, CEP112,
TLN2, MAFB, RPL23AP53, CD82, HERC2P3, CDKAL1, YTHDF2, DAPK3, DGKI, MSR1, LPL, BAGE, MME, DENND2B, CPN2, ADAMTS5, CYRIA, GPN2, STX12, LIMS1, RIC3, IL7, TNFSF11, GLYAT, NUCB2,
GNG5, PPIB, PPP1R37, ANAPC13, ATP8A2, TRAPPC2L, AZU1, CH25H, ATP1B2, CPNE6, ABAT, ASMTL, CNPPD1, NHERF2, CCDC198, GNAT3, ATP6AP1, PRR7, BFAR, SLC7A7, SLC6A2, COL5A3, NKX2-2, HSPBAP1, COX5B,
PEMT, OLR1, UFSP2, SDC3, CELP, MEIS1, UCP1, AADAC, TSR2, JHY, TSGA10, INSL6, ADAMDEC1, ZNF536, DRC9, DPP4, RPS8, TTPA, NDUFB4, HSD17B1, TIMP4, PRO2964, RNF103, DACT1, SLC8A1,
RARB, BDH2, ZEB2, PLPPR3, NAA50, MS4A5, SPRYD7, ASGR2, GPR22, WWOX, SYT11, GPR20, SELENBP1, MAGOH2P, SLC6A8, PEX5, ATP8A1, EGR3, KRT35, SLC24A2, RNF144A, ORC4, NCK2, GUCY1A2, HAS2,
ATF2, ATG3, ADGRF5, IGF2BP3, TRIB1, RGS7, BTBD18, SUV39H2, GRAMD4, FAT1, RTL8A, PTN, GTF2B, GCC2, RPL28, SSPN, LAMB1, RAP1A, C1orf50, S1PR1, MGAT4A, KDM5A, SLC25A4, PCDHGA3, NOAZFP,
CBLIF, THBS4, KCNA6, TCF25, PRKAA2, RPS4X, LOC145678, EDN2, SNAPC2, NLGN4X, GREM1, GTF2F2, DDX60, CHST1, KRT6A, SMG1, FSCN2, IL36G, NCOR1, PPFIBP2, ACP3, NLGN1, ABCA6, KLRD1, TMA16,
IL12RB2, MCTS1, SBF1, TMPRSS2, DDRGK1, TMEM222, AMPD1, IRF2, HEBP2, ERC2, B4GALT4, TCTN2, IFI44L, LUM, SELENOF, IGKV1D-8, SPICE1, MPL, KRT14, GIP, GC, CCNG2, ATP2C2, INSM1, LY75,
PSG11, IL18RAP, ZNF286A, VNN3P, SEC61A1, POLR3F, NADSYN1, RPL10L, ACSL1, KCNJ2, DCLK1, RHOBTB1, GPNMB, PENK, CCR5, LOC100129361, PDZK1, TNN, TBC1D9B, EEA1, SOX3, ITGB8, EPN3, POU4F1, AIM2,
CAPN3, PIK3R5, ARID5A, ISLR, RPL39, ZNF385D, MTNR1A, WDR33, SNX3, KIF21B, LAMP5, RNF2, ATRX, DNM1L, SLC16A7, SLC43A1, IFNA8, CAPRIN1, NOTCH2, RAB40B, KIR3DL3, RGN, ATXN3L
